microRNA: mmu-miR-6966-5p
Species: Mus musculus
Database: DIANA-TarBase v9

Targets supported by HITS-CLIP (2):
Bcas2 Kbtbd2
